Organism: Homo sapiens
Source: Harmonizome dataset GeneSigDB Published Gene Signatures
Set type: PubMedID
Association: gene-PubMedID associations by PubMedID of publication reporting gene signature
Measurement: association by data aggregation

Genes (13):
OPRD1, ADRA2A, ADRA2B, GPR26, FZD2, CXCR4, ADORA1, FZD6, VIPR2, SSTR3, CCR2, NPY4R, ADGRD1

Gene list: 20161705-Table4
Study: PMID:20161705
Link: http://genesigdb.org/genesigdb/signaturedetail.jsp?signatureId=20161705-Table4
